# ovulation

Organism: Caenorhabditis elegans
Source: Gene Ontology annotations
Aspect: biological process
Evidence codes: IMP mutant phenotype

The release of a mature ovum/oocyte from an ovary.

Genes annotated directly (13):
- ceh-18 (Homeobox protein ceh-18;POU domain protein): involved in, IMP PMID:9405097
- vha-1 (V-type proton ATPase 16 kDa proteolipid subunit c 1): involved in, IMP PMID:10846178
- stim-1 (Stromal interaction molecule 1): involved in, IMP PMID:16966474
- sec-61.G (Protein transport protein Sec61 subunit gamma): involved in, IMP PMID:8707849
- orai-1 (Protein orai): involved in, IMP PMID:17218360
- rme-2 (EGF-like domain-containing protein): involved in, IMP PMID:10588660
- vha-11 (V-type proton ATPase subunit C): involved in, IMP PMID:10846178
- mup-2 (Troponin T): involved in, IMP PMID:8601585
- lin-3 (EGF-like domain-containing protein;Protein lin-3): involved in, IMP PMID:9491893
- ani-2 (Anillin-like protein 2): involved in, IMP PMID:24982432
- let-23 (Receptor tyrosine-protein kinase let-23;receptor protein-tyrosine kinase): involved in, IMP PMID:9491893
- ipp-5 (inositol-polyphosphate 5-phosphatase;putative type I inositol 1,4,5-trisphosphate 5-phosphatase): involved in, IMP PMID:12006659
- snap-29 (Soluble NSF attachment protein 29): involved in, IMP PMID:21545795

Identifier: GO:0030728
Parent terms: is a multicellular organismal reproductive process; part of female gamete generation
